Organism: Rattus norvegicus
Source: MSigDB C2, Enrichment Map gene sets
Note: members projected from human orthologs

Genes (27):
Csnk2a1, Elk1, Fos, Grb2, Hras, Jak1, Jun, Map2k1, Map2k4, Map3k1, Mapk3, Mapk8, Pdgfa, Pdgfra, Pik3cg, Pik3r1, Plcg1, Prkca, Prkcb, Raf1, Rasa1, Shc1, Sos1, Srf, Stat1,
Stat3, Stat5a

Pathway: BIOCARTA_PDGF_PATHWAY
